# Syndactyly

Organism: Homo sapiens
Source: Harmonizome dataset DISEASES Text-mining Gene-Disease Association Evidence Scores 2025
Set type: disease
Association: gene-disease associations from automated text-mining of biomedical literature
Measurement: association by text-mining

A synostosis that results_in the fusion of two or more digits. (Human Disease Ontology, DOID_11193)

Genes (689):
HOXD13, LMBR1, FRAS1, FREM2, BHLHA9, FGFR2, ZP2, CACNA1C, GLI3, SHH, DHCR7, FREM1, NOG, HOXA13, CCNQ, PORCN, GDF5, GJA1, IRF6, MSX2, ADAMTS20, HOXD12, IHH, KCNJ2, OFD1,
FBN2, FGF8, FGFR1, FBLN1, BMP4, BBS10, HOXD11, TP63, FBXW4, BBS1, DLX6, DLX5, SOST, MSX1, NECTIN4, BBS2, EVX2, BBS9, BBS12, PTCH1, FGFR3, BBS7, BBS5, BMP7, TTC8,
NECTIN1, RAB23, YY1AP1, NIPBL, GLI1, MKS1, FBN1, WNT10B, BMPR1B, WDPCP, FGF4, SOX9, EVC2, GREM1, BBIP1, EFNB1, ADAMTS9, FGF10, SMOC1, RUNX2, FREM3, TMEM216, BBS4, SALL1, GRHL3,
RNF32, HOXD9, LRP4, IQCE, DYNC2H1, FGF16, HAND2, CPLANE1, IFT27, TWIST1, KCNQ1, FGF9, ALX4, GLI2, TMEM67, TBX5, LRP5, BMP2, GREM2, CEP290, RIPK4, SMAD9, LRP6, SDCCAG8, CHD7,
KCNE1, VWA2, NPHP1, SCN5A, DPCD, ZIC2, KCNH2, CDK10, WNT6, FMN1, MYO10, FGF3, ANOS1, FGF17, WNT7A, BMPR1A, ARHGAP31, IFT80, FGF7, IFT172, FGF18, SMO, CTNNB1, PIK3R2, FGF20,
FGF22, FGF6, SMC1A, TBX1, ALMS1, OTX2, KIF7, FGF5, SMC3, LZTFL1, DLX2, LAMA5, CACNA1D, TRIM8, CHRD, HOXD1, CKAP2L, KIAA0586, SUFU, FGF13, CDAN1, COL2A1, TGFB1, KCNE2, DOCK6,
MEGF8, CDH17, BCOR, HOXA11, CACNA1S, AKIRIN2, WDR35, PIK3CA, GJC1, ADAMTS5, JAG2, EOGT, SCLT1, ALDH1A2, GDF6, TRDN, PROKR2, PITX1, FOXL2, WNT9A, DLX1, RPGRIP1L, LBX1, AGRN, CACNA2D1,
SP7, RAD21, KIAA0825, PAX6, ANKRD11, IFT140, AKT3, SIX3, SNTA1, WDR19, BGLAP, SFRP2, GRIP1, FERMT1, PAX2, DYNC1I1, DONSON, CCDC28B, ACAN, GJA3, FBN3, HSPG2, HOXD8, WNT4, WLS,
DKK1, TBX4, PABPN1, IFT122, TWIST2, NAA10, EPHA4, ARID1B, KDF1, ADAMTS15, SOX3, FGF2, ZNF141, TBX22, CAV3, STKLD1, PAX3, CC2D2A, SHOX, MYCN, AKT1, SOSTDC1, HOXD10, AFDN, B3GLCT,
TTC21B, VPREB1, SRY, FLNA, GJB2, WNT5A, CHRNG, TCTN2, TBX6, TCTN3, SIX2, KCNJ18, EN1, TCF12, HOXD4, LBR, HMCN1, FMR1, AKIRIN1, TLX1, EPHA7, NSD1, EGF, ARL13B, WNT3A,
TBC1D32, EBP, JAG1, ANKFN1, RARG, SCN4B, GJA5, PAX9, MECP2, CALM3, HDAC8, ESCO2, SOX10, SOX2, FAT4, NSDHL, TECRL, VAX1, NHEJ1, CDH3, AKAP9, BMP5, STRA6, KCNA3, FAT1,
C17orf67, INVS, ITGA8, RYR2, GJB6, ARX, NECTIN3, WNT1, FOXF1, EYA1, CACNA1E, ACVR1, KRT14, CREBBP, IFT88, GJB4, UBA2, DDX59, IQCB1, NEDD4L, CASQ2, SOX11, LTBP1, CNTLN, DUSP6,
GJC2, GJB1, SLC12A6, PTPN11, MAP3K20, WNT9B, STPG3, HOXC8, GAPDH, COL7A1, PRRX1, CACNB2, PTCH2, GJA4, KCNJ5, KAT6B, ROR2, EMX2, LNPK, GAS1, HOXD3, WNT10A, TCTN1, CACNA1A, ADAMTSL2,
MTOR, ADAMTS17, ZNF541, EFCAB7, SHANK3, KMT2D, MAF, SNAP29, GNRH1, DLL3, DVL1, GJB3, PTH, ANK2, ZNF699, CDC42, CEP19, LMNA, RIPPLY2, AHI1, EVC, AXIN2, NPNT, TRARG1, IFT74,
MUSK, SPRY3, GJA8, TRIM32, NOTCH1, SBF1, GATA4, NID1, DCHS1, CDON, VPS13B, ACTB, TNFSF11, ZIC3, RARB, VSX2, SNX14, ATXN10, IGF1, ZNF385B, TGFB3, RABL2B, FAM20B, MYH3, NBN,
TMEM11, CEP164, CALML6, PHIP, DISP1, RASA1, PHF6, ADAMTS19, NEK1, CRIM1, TACR3, FRZB, TFAP2A, HOXC13, CALML4, SCAPER, SPECC1L, RTTN, TP53, CALML3, CALML5, PITX2, SPRY4, POLL, SCN4A,
CTCF, DEMA1, HOXA9, EFTUD2, SALL4, RAB39B, EP300, COL1A1, VWC2L, FGF1, SPRY2, PHOX2B, TCOF1, SIX1, CACNA1F, MEIS3, FN1, HOXA2, SMAD4, RYR1, PTHLH, CDKN1C, DNAH8, WNT16, PHEX,
TNFRSF11B, IRX3, NOTCH2, SMAD5, SLC26A2, DHH, PSMD12, RBM33, LHX4, NPHP4, DYNC2LI1, TMEM231, POR, KCTD1, ADAMTS2, HESX1, LMX1B, ADAMTS4, IFT43, LIG4, GNRHR, MYC, TGFB2, MEIS1, DHX34,
HCCS, TSC2, CYP26B1, SLC25A21, H3-5, COL9A1, SOS1, H3-4, H3C13, FRS2, WNT3, KIF3A, TGFBR1, SRRT, RABL2A, CHSY1, PCNT, H3-3B, FST, PKP2, H3C12, MEIS2, SCN1B, PPP2R5D, B9D1,
SP8, PKHD1, PTEN, ATRNL1, RHOA, EPG5, RAB8A, LAMA4, PIK3CG, NPAS1, INS, BTRC, SHOX2, IFT57, SC5D, LTBP4, GMNN, DSG4, MEF2C, MED12, KCNJ8, NR0B1, DSP, SMAD2, IBSP,
CEP120, NF1, FGFR4, ADAMTS10, ETV5, DVL3, LHX1, PRKACG, LAMA3, PIK3CD, TBP, SFRP4, FOXE1, SPATA4, LAMB3, SOX6, KCNE3, TAC3, PRKACB, PIK3CB, EHMT1, SMAD6, MESP2, NSMF, EIF2B2,
TBX3, ADAMTS12, FLNB, VANGL2, RAI1, WNT11, PRKACA, AXIN1, SIX6, RBPJ, DSPP, CSTB, ESX1, BGN, GPC5, PTDSS1, NKX3-2, DSC3, ZFPM2, DLX3, TBX2, ACVR2B, IGF2, HS6ST1, TWNK,
MAPK3, ARFGEF2, OR8J1, GPC3, CDH15, SMARCA4, DACT1, STK36, ALB, RBM10, PROK2, CHST11, ZNF585B, DHCR24, HOXC10, LEF1, KRT1, ADAMTS18, PDS5A, FAT2, TSHZ1, PVR, IRX6, ELN, PHGDH,
CKB, CKM, IFT38, MTHFSD, DLL4, TLE6, SHOC2, HCN4, KAT6A, CKMT2, CKMT1B, WT1, RECQL4, EMX1, HOXB1, SCARF2, SALL3, EXT2, DKK2, CCND2, CACNA1B, MYH14, DAAM1, EDARADD, OSR2,
XYLT1, CACNA1G, FURIN, CDH1, SOX5, ZNF181, FBLN2, CATIP, HNF4A, DCAF17, POTEF, SF3B4, TLCD3A, ZNF697, ARL6, ERI1, DRGX, ACVR2A, HUWE1, NPHP3, AMH, RAPSN, DSC2, HOXB9, SCN1A,
KATNB1, ACSM1, UPK3A, BOC, KCNH1, CPNE9, BRD4, SCN3B, KDM6A, PDE6D, SMAD3, SPARC, SBDS, ASPH, HRAS, AGGF1, CIAO3, PKN2, GRAMD4, TGFBR2, WDR17, FOXC1, FOXG1, WAPL, ZNF30,
CACNA1H, C5orf52, ISOC1, DOK7, TXNDC15, POMC, NAA15, SIM1, SNRPN, FGD1, EPS15L1, UBE3A, AMMECR1, IKBKG, TMEM107, C2CD3, ZNF569, ATXN1, DSG2, PRICKLE1, FOXC2, RPS19, SATB2, LTBP2, MIPOL1,
DVL2, GDNF, MYO15A, LZTR1, CHUK, KCNJ6, PRG4, BANF1, CCP110, TBL1X, CUL4B, SLC8A2, CEP55, GNAS
